# Interferon alpha/beta signaling

Organism: Homo sapiens
Source: Harmonizome dataset Reactome Pathways 2024
Set type: pathway
Association: protein-pathway associations from curated pathways
Measurement: association by literature curation

Genes (77):
- ABCE1 (ATP binding cassette subfamily E member 1)
- ADAR (adenosine deaminase RNA specific)
- BST2 (bone marrow stromal cell antigen 2)
- EGR1 (early growth response 1)
- EIF2AK2 (eukaryotic translation initiation factor 2 alpha kinase 2)
- GBP2 (guanylate binding protein 2)
- HFE (homeostatic iron regulator)
- HLA-A (major histocompatibility complex, class I, A)
- HLA-B (major histocompatibility complex, class I, B)
- HLA-C (major histocompatibility complex, class I, C)
- HLA-E (major histocompatibility complex, class I, E)
- HLA-F (major histocompatibility complex, class I, F)
- HLA-G (major histocompatibility complex, class I, G)
- IFI27 (interferon alpha inducible protein 27)
- IFI35 (interferon induced protein 35)
- IFI6 (interferon alpha inducible protein 6)
- IFIT1 (interferon induced protein with tetratricopeptide repeats 1)
- IFIT2 (interferon induced protein with tetratricopeptide repeats 2)
- IFIT3 (interferon induced protein with tetratricopeptide repeats 3)
- IFIT5 (interferon induced protein with tetratricopeptide repeats 5)
- IFITM1 (interferon induced transmembrane protein 1)
- IFITM2 (interferon induced transmembrane protein 2)
- IFITM3 (interferon induced transmembrane protein 3)
- IFNA1 (interferon alpha 1)
- IFNA10 (interferon alpha 10)
- IFNA14 (interferon alpha 14)
- IFNA16 (interferon alpha 16)
- IFNA17 (interferon alpha 17)
- IFNA2 (interferon alpha 2)
- IFNA21 (interferon alpha 21)
- IFNA4 (interferon alpha 4)
- IFNA5 (interferon alpha 5)
- IFNA6 (interferon alpha 6)
- IFNA7 (interferon alpha 7)
- IFNA8 (interferon alpha 8)
- IFNAR1 (interferon alpha and beta receptor subunit 1)
- IFNAR2 (interferon alpha and beta receptor subunit 2)
- IFNB1 (interferon beta 1)
- IP6K2 (inositol hexakisphosphate kinase 2)
- IRF1 (interferon regulatory factor 1)
- IRF2 (interferon regulatory factor 2)
- IRF3 (interferon regulatory factor 3)
- IRF4 (interferon regulatory factor 4)
- IRF5 (interferon regulatory factor 5)
- IRF6 (interferon regulatory factor 6)
- IRF7 (interferon regulatory factor 7)
- IRF8 (interferon regulatory factor 8)
- IRF9 (interferon regulatory factor 9)
- ISG15 (ISG15 ubiquitin like modifier)
- ISG20 (interferon stimulated exonuclease gene 20)
- JAK1 (Janus kinase 1)
- KPNA1 (karyopherin subunit alpha 1)
- KPNB1 (karyopherin subunit beta 1)
- MX1 (MX dynamin like GTPase 1)
- MX2 (MX dynamin like GTPase 2)
- OAS1 (2'-5'-oligoadenylate synthetase 1)
- OAS2 (2'-5'-oligoadenylate synthetase 2)
- OAS3 (2'-5'-oligoadenylate synthetase 3)
- OASL (2'-5'-oligoadenylate synthetase like)
- PSMB8 (proteasome 20S subunit beta 8)
- PTPN1 (protein tyrosine phosphatase non-receptor type 1)
- PTPN11 (protein tyrosine phosphatase non-receptor type 11)
- PTPN6 (protein tyrosine phosphatase non-receptor type 6)
- RNASEL (ribonuclease L)
- RPS27A (ribosomal protein S27a)
- RSAD2 (radical S-adenosyl methionine domain containing 2)
- SAMHD1 (SAM and HD domain containing deoxynucleoside triphosphate triphosphohydrolase 1)
- SOCS1 (suppressor of cytokine signaling 1)
- SOCS3 (suppressor of cytokine signaling 3)
- STAT1 (signal transducer and activator of transcription 1)
- STAT2 (signal transducer and activator of transcription 2)
- TYK2 (tyrosine kinase 2)
- UBA52 (ubiquitin A-52 residue ribosomal protein fusion product 1)
- UBB (ubiquitin B)
- UBC (ubiquitin C)
- USP18 (ubiquitin specific peptidase 18)
- XAF1 (XIAP associated factor 1)

Link: https://reactome.org/PathwayBrowser/#/R-HSA-909733
